4a-Carboxy-4b-methyl-5a-cholesta-8,24-dien-3b-ol
Homo sapiens, Harmonizome dataset HMDB Metabolites of Enzymes

Link: http://www.hmdb.ca/metabolites/HMDB01181
Set type: metabolite
Association: protein-metabolite associations by manual literature curation
Measurement: association by literature curation

Genes (12):
ABCB11, ABCC3, FABP6, FAXDC2, MSMO1, NSDHL, SLC10A1, SLC10A2, SLCO1A2, SLCO1B1, SLCO1B3, SLCO4A1
